Gene list: Eclampsia
Species: Homo sapiens
Database: Enrichr library DisGeNET
Set type: genes associated with a disease
Resource: https://www.disgenet.org

Genes (193):
ABCA1, ABCG1, ACE, ACTB, ACVR2A, ACVRL1, ADAM12, ADIPOQ, ADM, AGER, AGT, AGTR1, ANGPT1, ANXA5, APOE, ARMS2, BHLHE40, C19orf33, CALR, CASZ1, CAT, CCN1, CCN3, CD24, CD59,
CDKN1C, CLIC3, COMT, CORIN, CPB2, CRH, CRP, CST12P, CTNNA3, CUL3, CXCL12, CXCL8, CYBA, CYP11B2, CYP19A1, DAP, DDAH1, DDAH2, DECR1, DRD4, DUSP9, EBAG9, EDN1, EGF, EGFL7,
ELF5, ENG, EPHX1, ERVFRD-1, ERVW-1, F10, F2, F2R, F5, FAS, FLNB, FLT1, FOLR2, FOXP3, FSHR, FST, FSTL3, GAL3ST1, GAPDH, GCLC, GCLM, GCM1, GEM, GH1, GLRX,
GORASP1, H19, HBEGF, HIF1A, HLA-C, HLA-DRB1, HLA-G, HMGB1, HSD3B1, HSD3B2, HTRA1, HTRA4, IDO1, IFNGR1, IGF2, IGFBP1, IGFBP5, IL10, IL15, IL17D, IL2, IL27, IL4, IL6, ILK,
INHA, INHBA, INHBE, INO80B, INSL3, INSR, KDR, KIR2DL4, KIR3DL1, KISS1, KISS1R, KLRB1, LDHA, LDHB, LEP, LEPR, LGALS1, LHCGR, LMNA, LPL, MAOA, MBL2, MFSD2A, MIF-AS1, MIR1324,
MIR155, MIR19B1, MIR210, MIR885, MMP14, MMP2, MMP7, MMP9, MSX2, MT-CO1, MTHFR, MYDGF, NOS3, NPPB, NR3C2, NXF1, PAPPA, PAPPA2, PCSK6, PEE1, PGF, PLA2G1B, PLA2G2A, PLA2G6, PLG,
POTEF, PTGS1, PTHLH, RASSF1, RELA, RHD, ROCK2, S100A6, S100B, SEC14L2, SERPINE1, SH3PXD2A, SIGLEC6, SLC2A1, SLC35A1, SRY, STAT3, STOX1, STOX2, SYT1, TAC3, TACR3, TAP1, TAP2, TEAD3,
TERC, TFPI, TGFB1, TGFB3, THBD, TIMP3, TLR2, TLR4, TNF, TXN, UCN, USO1, VEGFA, VEGFC, WAS, WASF2, WNK1, XIAP
